Organism: Mus musculus
Source: RegNetwork

Targets (1):
- Tcf3 (transcription factor 3)

Regulator: Sowahc (sosondowah ankyrin repeat domain family member C)
